abnormal professional antigen presenting cell physiology
Mus musculus (genes given as human orthologs), Harmonizome dataset MPO Gene-Phenotype Associations

any functional anomaly of a cell capable of processing and presenting lipid and protein antigens to T cells in order to initiate an immune response (Mammalian Phenotype Ontology, MP_0002452)

Link: http://www.informatics.jax.org/searches/Phat.cgi?id=MP:0002452
Set type: phenotype
Association: gene-phenotype associations from phenotyping studies of knockout mice
Measurement: association by various assays depending on phenotype

Genes (759):
ABCA1 ABCG1 ABL1 ACP5 ADA ADAM17 ADCY9 ADCYAP1 ADGRE1 ADORA2B ADRB2 AHR AICDA AIM2 AKAP13 AKR1A1 AMPD3 ANGPTL2 ANPEP ANXA1 APBA3 APLF APOBEC3B APOE ARG1
ARHGDIB ARHGEF1 ARHGEF2 ARHGEF5 ARHGEF6 ARID3A ARIH2 ASH1L ATF3 ATG16L1 ATM ATP11C AVPR1A AZI2 B2M B3GNT2 B3GNT5 B4GALT1 BACH2 BAD BAG4 BANK1 BATF BATF3 BBS4
BBX BCL10 BCL2 BCL2L11 BCL3 BCL6 BHLHE40 BIRC3 BLM BLNK BMAL1 BMF BST1 BTK BTLA BUB1B C1QBP C1QTNF3 C3AR1 CABIN1 CACNB4 CAMK2G CAPG CARD11 CARD9
CASP2 CASP3 CASP4 CAV1 CCBE1 CCDC171 CCL13 CCL3L3 CCN3 CCND3 CCR1 CCR10 CCR2 CCR4 CCR5 CCR6 CCR7 CCRL2 CD14 CD180 CD19 CD1D CD200 CD200R1 CD22
CD274 CD28 CD300C CD36 CD37 CD3E CD4 CD40 CD40LG CD44 CD68 CD69 CD72 CD74 CD79A CD79B CD80 CD81 CD83 CD84 CD86 CD93 CDH17 CDKN1A CEBPB
CGAS CH25H CHD7 CHI3L1 CHRNA4 CHRNA7 CHRNB2 CHUK CIITA CLCN2 CLCN3 CLCN7 CLEC4D CLEC4E CLEC4F CLEC6A CLEC7A CLEC9A CLIC4 CLK1 CMKLR1 CNMD CNN2 CNPY3 CNR2
COL1A1 COMMD3-BMI1 CORO1A CR2 CRH CRLF2 CRY2 CSF1 CSF1R CSF2 CSPG4 CTNNB1 CTSE CTSK CTSS CTSV CX3CR1 CXCL10 CXCL12 CXCL13 CXCL9 CXCR2 CXCR3 CXCR4 CYBB
CYLD CYP7B1 DAPP1 DBNL DCLRE1C DCSTAMP DDIT3 DEF6 DHRS4 DKK3 DLK1 DLL1 DOCK2 DOCK3 DOCK8 DOK1 DSG3 DSG4 DTX1 DUSP2 DUSP4 EBF1 ECM1 EFS EGR1
EIF2AK4 ELF1 ELF4 ERCC1 ERO1A ESR1 ETS1 EXO1 F11R F2RL1 F3 FADS2 FAIM FARP2 FAS FASLG FBLIM1 FCAMR FCER1G FCER2 FCGR1A FCGR2A FCGR2B FCGRT FCMR
FCRLA FCRLB FES FGFR3 FKBP11 FLG FLI1 FLT1 FLT3 FLT3LG FNIP1 FOS FOSL2 FOXN1 FOXP1 FOXP3 FPR2 FSCN1 FUS FYN GABPB2 GADD45A GADD45B GALC GALNT1
GAP43 GAPT GBP3 GCNT3 GIMAP1-GIMAP5 GLB1 GNAI2 GNPTAB GON4L GPR132 GPR183 GPR55 GPR65 GPR68 GRK6 GRN GSN H2AX HAVCR1 HAX1 HCK HCLS1 HCST HDAC6 HEXB
HIVEP3 HLA-DMA HLA-DOA HLA-DQA1 HLA-DQB1 HLA-G HMGN5 HNRNPD HOXC4 HPS1 HR HRH1 HRH4 HSD17B11 HSP90AA1 HSPB1 HVCN1 ICOS ICOSLG ID3 IDO1 IDUA IER3 IFI30 IFIH1
IFITM1 IFNAR1 IFNAR2 IFNB1 IFNG IFNGR1 IFNGR2 IFT38 IGHD IGHG1 IGHM IGKC IGLL1 IKZF1 IKZF3 IL10 IL10RA IL12B IL12RB2 IL13 IL13RA1 IL13RA2 IL15 IL17A IL17F
IL17RB IL18 IL1B IL1R1 IL2 IL21 IL21R IL23A IL25 IL2RA IL2RB IL2RG IL31RA IL33 IL33R IL4 IL4R IL5 IL5RA IL6 IL6ST INCA1 INPP5D IRAK2 IRAK3
IRAK4 IRF1 IRF2 IRF4 IRF8 IRS1 ITFG2 ITGA4 ITGAD ITGAM ITGB2 ITGB3 ITK ITPKB JAK1 JAK3 JCHAIN JMJD6 KDM8 LAIR1 LAMA2 LAT LAX1 LBR LCK
LCP1 LCP2 LEP LGALS3 LGMN LIF LIG4 LILRB3 LILRB4 LIMD1 LITAF LPAR2 LRRK1 LTA LTB LTB4R LTBR LY86 LY96 LYN MADCAM1 MALT1 MAN2A1 MAN2C1 MAP3K14
MAP3K8 MAP4K1 MAP4K3 MAP4K5 MAPKAPK2 MARCHF1 MARCKSL1 MARCO MARK2 MAVS MCAM MCOLN1 MDC1 MDK MEFV MEPE MFGE8 MIR150 MIR155 MITF MLKL MMP12 MMP14 MMP28 MMP7
MMP9 MPZ MR1 MRC1 MRE11 MS4A1 MSH2 MSR1 MST1 MST1R MTA3 MTOR MTSS1 MUC5B MXD1 MYBL1 MYC MYCL MYD88 MYO1G MYO6 MYO9B MYSM1 NBR1 NCEH1
NCF1 NCKAP1L NCOA3 NEDD4 NEDD9 NEIL3 NFAT5 NFATC1 NFATC2 NFE2L2 NFIL3 NFKB1 NFKB2 NFKBIA NFKBID NFKBIE NFKBIZ NHEJ1 NINJ1 NIPAL3 NLRC4 NLRP1 NLRP10 NLRP3 NLRP6
NLRX1 NOD1 NOD2 NOS2 NOS3 NPC1 NPY1R NRP1 NUP98 ORAI1 OTUD7B OXSR1 P2RX4 P2RX7 P2RY6 PACSIN1 PARP1 PARP14 PAWR PAX5 PCTP PDCD1 PDCD1LG2 PELI1 PELI3
PFDN1 PGAP3 PGLYRP2 PHEX PIGR PIK3AP1 PIK3C2A PIK3CD PIK3CG PIK3R1 PITX3 PKN1 PLA2G10 PLA2G15 PLA2G2D PLA2G4A PLA2G5 PLAT PLAU PLAUR PLCG2 PLCL2 PLEC PLG PLXNA1
PMS2 PNP POLB POLH POLM POLQ POMT1 PON2 POU2AF1 POU2F2 PPARG PPIA PPM1D PPT1 PRAP1 PRF1 PRKAB1 PRKCB PRKCD PRKCE PRKD2 PRKDC PRMT8 PRPSAP2 PSAP
PSMB8 PSTPIP2 PTGDR2 PTGER2 PTGER4 PTGES PTGS2 PTK2B PTN PTPN22 PTPN6 PTPRC PTPRCAP PTPRE PTTG1 PTX3 PVR PYCARD RABGEF1 RAG1 RAG2 RAP1A RASA4 RASGRP1 RASGRP3
RASSF5 RC3H1 RC3H2 RCAN1 REG3G REL RELA RELB RETNLB RFTN1 RFX5 RGS1 RGS13 RHBDD3 RHBDF2 RHOG RIF1 RIGI RIOX2 RIPK2 RNF128 RNF168 RNF8 RO60 ROCK1
RORA RRAS2 RSAD2 RUNX3 RUVBL2 RXRA S100A4 S1PR1 S1PR2 S1PR3 SAC3D1 SAMSN1 SARM1 SASH3 SBNO2 SCARF1 SDC1 SELENOK SELL SELP SEMA3A SEMA4A SEMA4B SEMA4D SERTAD2
SFN SFTPD SGMS2 SH2B2 SH2D1A SH2D3C SH3BP2 SHARPIN SIAE SIGIRR SIGLEC1 SIGLEC10 SIGLEC9 SIRPA SIRT1 SKAP2 SLAMF1 SLAMF8 SLC29A3 SLC40A1 SLC4A2 SLC7A11 SLPI SMAD3 SMAD7
SNX5 SOCS1 SOCS2 SPHK2 SPI1 SPIB SPIC SPNS2 SPP1 SPPL2A SPTA1 SQSTM1 ST6GAL1 STAT1 STAT2 STAT3 STAT6 STING1 STK4 SUCNR1 SUCO SWAP70 SYK SYTL1 TANK
TAP1 TAPBP TAX1BP1 TBC1D10C TBK1 TBX21 TCIRG1 TERC TGFB2 TGM2 THRA THRB TIA1 TICAM1 TIGIT TIMD4 TIPE2 TIRAP TLR1 TLR2 TLR3 TLR4 TLR5 TLR6 TLR7
TLR8 TLR9 TMEM79 TNF TNFRSF11B TNFRSF13B TNFRSF13C TNFRSF1A TNFRSF21 TNFRSF9 TNFSF10 TNFSF13 TNFSF13B TNFSF15 TNFSF4 TNIP1 TNIP2 TOB2 TP53BP1 TRADD TRAF3IP2 TRAF4 TRAF5 TRAF6 TREX1
TRIP10 TRPM2 TRPM4 TRPV2 TSLP TUB TYK2 TYROBP UBE2N UCP2 UNC13D UNC93B1 UNG UXS1 VAMP8 VAV1 VAV2 VDR VIPR2 VPS54 WAS WDR1 WIPF1 WWOX XCR1
XPA XRCC5 XRCC6 ZAP70 ZBTB46 ZC3H12A ZEB1 ZFP36 ZNF318
